Organism: Homo sapiens
Source: MSigDB 2026.2.Hs, Human Phenotype Ontology

Members (9):
ARID1B ERF FIG4 HOXA13 IHH NOG SMARCA4 VAC14 WLS

Set: HP_HYPOPLASIA_OF_THE_PHALANGES_OF_THE_TOES
Hypoplasia of the phalanges of the toes
Exact source: HP:0010746
